Gene set: PMC4021518-bjc2014169x4.xls-MITF targets-Unnamed 1 MITF
Species: Homo sapiens
Database: Enrichr library Rummagene transcription factors
Study: PMC4021518
Set type: gene sets mined from supplementary tables of open-access papers
Resource: https://rummagene.com/

Genes (64):
AATF, ACAP2, ACOT7, ANXA11, ARHGAP45, ARPC2, ARPC3, ARPC4, ATP6V1E1, AZGP1, CHCHD3, CLTA, CSTB, DNAJC13, DNLZ, DTYMK, DUSP23, EIF3B, EPN1, FKBP5, FLOT2, FTL, GANAB, GAPDH, GNA13,
GNB1, GNG12, GNPTAB, GPX1, GSTK1, HINT2, IMP4, KPNA3, KRT1, KRT9, LIG3, LZTFL1, MAPK1, MLPH, MYO9B, NGDN, NT5DC3, NUDT2, OSBPL1A, PC, PEPD, PLP2, PPP1R7, PPP4R3A, PRDX4,
PRKCSH, PTPN1, RCC1, RPL28, SDC1, ST3GAL4, TGFBI, THEM4, TIMM10, TM9SF4, TRIM2, WDR36, ZC3H11A, ZC3H11B
